IL1R1
Homo sapiens, miEAA, miRTarBase mature

microRNAs (5):
- hsa-miR-124-3p
- hsa-miR-181d-3p
- hsa-miR-192-5p
- hsa-miR-197-3p
- hsa-miR-215-5p
